# regulation of apoptotic process involved in development (GO:1904748)

Organism: Caenorhabditis elegans
Source: WormEnrichr library GO Biological Process AutoRIF
Set type: genes linked to the term through PubMed papers that mention both

Genes (46):
- spe-10 (Palmitoyltransferase spe-10)
- fasn-1 (Fatty acid synthase)
- ceh-34 (Homeobox protein ceh-34)
- pax-3 (Paired box protein 3 homolog)
- C56E6.2 (Ras-related protein Rab-21)
- egl-18 (Putative transcription factor egl-18)
- elt-6 (Transcription factor elt-6)
- disl-2 (DIS3-like exonuclease 2)
- lst-4 (PX domain-containing protein;Sorting nexin lst-4)
- misc-1 (Mitochondrial 2-oxoglutarate/malate carrier protein)
- atad-3 (ATPase family AAA domain-containing protein 3)
- cyb-3 (G2/mitotic-specific cyclin-B3)
- bir-2 (Baculoviral IAP repeat-containing protein bir-2)
- wee-1.3 (Membrane-associated tyrosine- and threonine-specific cdc2-inhibitory kinase wee-1.3)
- cgh-1 (ATP-dependent RNA helicase cgh-1)
- rab-5 (small monomeric GTPase)
- ced-13 (uncharacterized protein)
- wts-1 (Serine/threonine-protein kinase WARTS homolog)
- abcf-3 (ABC transporter domain-containing protein)
- bcat-1 (Branched-chain-amino-acid aminotransferase, cytosolic)
- C25G6.3 (AMP-dependent synthetase/ligase domain-containing protein)
- lin-39 (Homeobox protein lin-39)
- egl-15 (Myoblast growth factor receptor egl-15;receptor protein-tyrosine kinase)
- eif-3.K (Eukaryotic translation initiation factor 3 subunit K)
- uig-1 (PH domain-containing protein;Protein vav)
- egl-1 (Programmed cell death activator egl-1)
- nhr-23 (Nuclear hormone receptor family member nhr-23)
- eya-1 (Protein phosphatase eya-1)
- lin-14 (Protein lin-14)
- lin-28 (Protein lin-28)
- skp-1 (mammalian SKIP (Ski interacting protein) homolog)
- ced-3 (Cell death protein 3 subunit p17)
- cyc-1 (Cytochrome c domain-containing protein)
- dyn-1 (Dynamin)
- egl-5 (Homeobox protein egl-5)
- ced-10 (Ras-related protein ced-10)
- bir-1 (Chromosomal passenger complex protein bir-1)
- vps-34 (Phosphatidylinositol 3-kinase catalytic subunit type 3)
- spe-15 (Myosin VI cargo binding domain-containing protein;Myosin motor domain-containing protein)
- gcn-1 (TOG domain-containing protein)
- lin-35 (Retinoblastoma-like protein homolog lin-35)
- drp-1 (Dynamin-1-like protein drp-1)
- ced-9 (Apoptosis regulator ced-9)
- pyr-1 (Glutamine-dependent carbamoyl-phosphate synthase)
- cpb-3 (Cytoplasmic polyadenylation element-binding protein 3)
- cya-2 (Cyclin-like domain-containing protein)
